Pathway: g-Secretase Mediated ErbB4 Signalling Pathway
Species: Rattus norvegicus
Database: PathWhiz, Enrichment Map gene sets
Identifier: PW090995
Note: members projected from human orthologs

Genes (7):
Adam17 Egfr Erbb3 Erbb4 Nrg2 Prkca Psen1
